microRNA set: activation of cysteine-type endopeptidase activity (GO:0097202)
Species: Homo sapiens
Database: miEAA, GO Annotations indirect mature

microRNAs (357):
hsa-let-7a-5p, hsa-miR-1-3p, hsa-miR-106a-5p, hsa-miR-106b-5p, hsa-miR-1179, hsa-miR-1185-5p, hsa-miR-1207-5p, hsa-miR-1225-5p, hsa-miR-1227-3p, hsa-miR-1228-3p, hsa-miR-122b-3p, hsa-miR-124-3p, hsa-miR-1245b-3p, hsa-miR-1257, hsa-miR-125a-3p, hsa-miR-125a-5p, hsa-miR-125b-5p, hsa-miR-1272, hsa-miR-1273h-5p, hsa-miR-1276, hsa-miR-128-3p, hsa-miR-1286, hsa-miR-1295b-5p, hsa-miR-1304-3p, hsa-miR-1306-5p,
hsa-miR-130b-5p, hsa-miR-133a-3p, hsa-miR-1343-5p, hsa-miR-136-5p, hsa-miR-142-3p, hsa-miR-146a-5p, hsa-miR-148a-3p, hsa-miR-148a-5p, hsa-miR-149-5p, hsa-miR-150-5p, hsa-miR-153-5p, hsa-miR-155-5p, hsa-miR-15b-5p, hsa-miR-16-5p, hsa-miR-17-5p, hsa-miR-1827, hsa-miR-186-3p, hsa-miR-1912-3p, hsa-miR-1914-3p, hsa-miR-1915-3p, hsa-miR-192-3p, hsa-miR-192-5p, hsa-miR-193b-3p, hsa-miR-193b-5p, hsa-miR-197-3p,
hsa-miR-1976, hsa-miR-19b-1-5p, hsa-miR-20a-5p, hsa-miR-20b-3p, hsa-miR-20b-5p, hsa-miR-21-3p, hsa-miR-21-5p, hsa-miR-2114-5p, hsa-miR-2116-3p, hsa-miR-212-5p, hsa-miR-215-5p, hsa-miR-216a-5p, hsa-miR-216b-5p, hsa-miR-219b-3p, hsa-miR-22-3p, hsa-miR-221-3p, hsa-miR-221-5p, hsa-miR-2355-5p, hsa-miR-2392, hsa-miR-23a-3p, hsa-miR-23a-5p, hsa-miR-24-3p, hsa-miR-25-3p, hsa-miR-26a-1-3p, hsa-miR-26b-5p,
hsa-miR-2861, hsa-miR-296-5p, hsa-miR-29a-3p, hsa-miR-29b-3p, hsa-miR-29c-3p, hsa-miR-302a-3p, hsa-miR-302b-3p, hsa-miR-302c-3p, hsa-miR-302d-3p, hsa-miR-302e, hsa-miR-302f, hsa-miR-30b-3p, hsa-miR-30c-1-3p, hsa-miR-30c-2-3p, hsa-miR-3123, hsa-miR-3130-5p, hsa-miR-3145-5p, hsa-miR-3146, hsa-miR-3154, hsa-miR-3170, hsa-miR-3174, hsa-miR-3175, hsa-miR-3176, hsa-miR-3179, hsa-miR-3183,
hsa-miR-3184-5p, hsa-miR-3187-3p, hsa-miR-3190-5p, hsa-miR-32-5p, hsa-miR-320c, hsa-miR-329-3p, hsa-miR-330-5p, hsa-miR-331-3p, hsa-miR-335-3p, hsa-miR-335-5p, hsa-miR-34a-5p, hsa-miR-34b-3p, hsa-miR-3606-5p, hsa-miR-361-3p, hsa-miR-361-5p, hsa-miR-3614-5p, hsa-miR-362-3p, hsa-miR-362-5p, hsa-miR-3622a-3p, hsa-miR-3622a-5p, hsa-miR-3622b-3p, hsa-miR-363-3p, hsa-miR-3663-5p, hsa-miR-3664-3p, hsa-miR-3665,
hsa-miR-367-3p, hsa-miR-3671, hsa-miR-3679-3p, hsa-miR-3679-5p, hsa-miR-3682-5p, hsa-miR-3684, hsa-miR-3689a-3p, hsa-miR-3689b-3p, hsa-miR-3689c, hsa-miR-3689d, hsa-miR-371a-5p, hsa-miR-371b-5p, hsa-miR-372-3p, hsa-miR-372-5p, hsa-miR-373-3p, hsa-miR-373-5p, hsa-miR-374b-3p, hsa-miR-375-3p, hsa-miR-376a-3p, hsa-miR-376b-3p, hsa-miR-378a-5p, hsa-miR-378j, hsa-miR-3914, hsa-miR-3915, hsa-miR-3918,
hsa-miR-3922-3p, hsa-miR-3925-5p, hsa-miR-3926, hsa-miR-3928-3p, hsa-miR-3929, hsa-miR-3940-5p, hsa-miR-3941, hsa-miR-3978, hsa-miR-411-5p, hsa-miR-412-3p, hsa-miR-423-3p, hsa-miR-423-5p, hsa-miR-4269, hsa-miR-4279, hsa-miR-4284, hsa-miR-4294, hsa-miR-4300, hsa-miR-4308, hsa-miR-4310, hsa-miR-4312, hsa-miR-4425, hsa-miR-4426, hsa-miR-4433a-3p, hsa-miR-4435, hsa-miR-4450,
hsa-miR-4456, hsa-miR-4478, hsa-miR-4482-5p, hsa-miR-4506, hsa-miR-4507, hsa-miR-4512, hsa-miR-4642, hsa-miR-4645-5p, hsa-miR-4647, hsa-miR-4649-3p, hsa-miR-4662b, hsa-miR-4673, hsa-miR-4680-5p, hsa-miR-4684-3p, hsa-miR-4695-5p, hsa-miR-4699-5p, hsa-miR-4701-5p, hsa-miR-4704-3p, hsa-miR-4710, hsa-miR-4713-5p, hsa-miR-4716-5p, hsa-miR-4722-3p, hsa-miR-4722-5p, hsa-miR-4723-3p, hsa-miR-4726-3p,
hsa-miR-4728-5p, hsa-miR-4729, hsa-miR-4731-5p, hsa-miR-4753-3p, hsa-miR-4755-3p, hsa-miR-4757-5p, hsa-miR-4763-3p, hsa-miR-4768-3p, hsa-miR-4772-3p, hsa-miR-4781-3p, hsa-miR-4790-3p, hsa-miR-4793-5p, hsa-miR-485-5p, hsa-miR-491-3p, hsa-miR-494-3p, hsa-miR-495-3p, hsa-miR-498-5p, hsa-miR-5000-5p, hsa-miR-5003-3p, hsa-miR-500b-5p, hsa-miR-5010-3p, hsa-miR-5089-5p, hsa-miR-510-5p, hsa-miR-512-3p, hsa-miR-513c-5p,
hsa-miR-514b-5p, hsa-miR-515-5p, hsa-miR-5189-3p, hsa-miR-5194, hsa-miR-5196-3p, hsa-miR-519d-3p, hsa-miR-519e-5p, hsa-miR-520a-3p, hsa-miR-520b-3p, hsa-miR-520c-3p, hsa-miR-520d-3p, hsa-miR-520e-3p, hsa-miR-520g-3p, hsa-miR-520h, hsa-miR-526b-3p, hsa-miR-532-3p, hsa-miR-548s, hsa-miR-5586-3p, hsa-miR-5588-3p, hsa-miR-5589-3p, hsa-miR-5589-5p, hsa-miR-5591-5p, hsa-miR-564, hsa-miR-5682, hsa-miR-5688,
hsa-miR-5690, hsa-miR-5696, hsa-miR-579-3p, hsa-miR-582-5p, hsa-miR-583, hsa-miR-588, hsa-miR-603, hsa-miR-6073, hsa-miR-6076, hsa-miR-6077, hsa-miR-6081, hsa-miR-6090, hsa-miR-6131, hsa-miR-6132, hsa-miR-616-5p, hsa-miR-6165, hsa-miR-619-5p, hsa-miR-622, hsa-miR-624-3p, hsa-miR-629-3p, hsa-miR-629-5p, hsa-miR-642a-5p, hsa-miR-6506-5p, hsa-miR-6511b-5p, hsa-miR-657,
hsa-miR-664b-3p, hsa-miR-665, hsa-miR-6715b-5p, hsa-miR-6726-5p, hsa-miR-6727-3p, hsa-miR-6731-5p, hsa-miR-6734-5p, hsa-miR-6735-3p, hsa-miR-6738-5p, hsa-miR-6744-3p, hsa-miR-6746-5p, hsa-miR-6747-3p, hsa-miR-6754-3p, hsa-miR-6755-5p, hsa-miR-6757-3p, hsa-miR-6764-5p, hsa-miR-6765-3p, hsa-miR-6769b-3p, hsa-miR-6770-5p, hsa-miR-6771-5p, hsa-miR-6778-3p, hsa-miR-6779-5p, hsa-miR-6780a-5p, hsa-miR-6787-3p, hsa-miR-6788-5p,
hsa-miR-6797-3p, hsa-miR-6800-3p, hsa-miR-6806-5p, hsa-miR-6808-5p, hsa-miR-6811-5p, hsa-miR-6814-5p, hsa-miR-6819-3p, hsa-miR-6827-5p, hsa-miR-6832-5p, hsa-miR-6836-5p, hsa-miR-6839-5p, hsa-miR-6840-3p, hsa-miR-6843-3p, hsa-miR-6848-3p, hsa-miR-6851-5p, hsa-miR-6855-5p, hsa-miR-6867-3p, hsa-miR-6871-3p, hsa-miR-6873-5p, hsa-miR-6877-3p, hsa-miR-6878-3p, hsa-miR-6884-5p, hsa-miR-6889-3p, hsa-miR-6890-3p, hsa-miR-6890-5p,
hsa-miR-6893-5p, hsa-miR-6894-5p, hsa-miR-7-5p, hsa-miR-7157-5p, hsa-miR-7160-5p, hsa-miR-7162-3p, hsa-miR-744-3p, hsa-miR-7515, hsa-miR-767-5p, hsa-miR-7854-3p, hsa-miR-7855-5p, hsa-miR-7977, hsa-miR-8057, hsa-miR-8069, hsa-miR-8073, hsa-miR-8085, hsa-miR-8485, hsa-miR-873-5p, hsa-miR-887-5p, hsa-miR-891b, hsa-miR-9-5p, hsa-miR-920, hsa-miR-921, hsa-miR-92a-1-5p, hsa-miR-92a-3p,
hsa-miR-92b-3p, hsa-miR-93-3p, hsa-miR-93-5p, hsa-miR-933, hsa-miR-939-5p, hsa-miR-940, hsa-miR-98-5p
